microRNA set: cell-cell adhesion via plasma-membrane adhesion molecules (GO:0098742)
Species: Mus musculus
Database: miEAA, GO Annotations indirect mature

microRNAs (35):
- mmu-miR-1194
- mmu-miR-1903
- mmu-miR-1933-3p
- mmu-miR-24-3p
- mmu-miR-297a-5p
- mmu-miR-297b-5p
- mmu-miR-297c-5p
- mmu-miR-30e-5p
- mmu-miR-324-3p
- mmu-miR-340-5p
- mmu-miR-344d-3p
- mmu-miR-344e-3p
- mmu-miR-369-3p
- mmu-miR-374b-5p
- mmu-miR-374c-5p
- mmu-miR-410-3p
- mmu-miR-466d-5p
- mmu-miR-466f
- mmu-miR-466f-5p
- mmu-miR-466h-5p
- mmu-miR-466i-5p
- mmu-miR-466j
- mmu-miR-466k
- mmu-miR-466l-5p
- mmu-miR-466m-5p
- mmu-miR-466n-5p
- mmu-miR-467e-5p
- mmu-miR-467h
- mmu-miR-5101
- mmu-miR-511-3p
- mmu-miR-653-5p
- mmu-miR-669m-5p
- mmu-miR-677-5p
- mmu-miR-7b-5p
- mmu-miR-9-5p
